Organism: Mus musculus
Source: Gene Ontology annotations
Aspect: biological process
Evidence codes: ISO sequence orthology; ISS sequence or structural similarity

Genes annotated directly (2):
- Eng (endoglin): involved in, ISO
- Tgfb3 (transforming growth factor, beta 3): involved in, ISS; ISO

GO term: detection of hypoxia
The series of events in which a stimulus indicating lowered oxygen tension is received by a cell and converted into a molecular signal. Hypoxia, defined as a decline in O2 levels below normoxic levels of 20.8 - 20.95%, results in metabolic adaptation at both the cellular and organismal level.
Identifier: GO:0070483
Synonyms: detection of reduced oxygen levels
Parent terms: is a response to hypoxia; is a detection of oxygen
